# intraciliary transport particle B binding

Organism: Danio rerio
Source: Gene Ontology annotations
Aspect: molecular function
Evidence codes: IBA biological aspect of ancestor

Binding to an intraciliary transport particle B (IFT B) complex.

Genes annotated directly (2):
- ift70 (intraflagellar transport 70): enables, IBA
- ift56 (intraflagellar transport 56): enables, IBA

Identifier: GO:0120170
Synonyms: intraciliary transport complex B binding; intraflagellar transport complex B binding; intraflagellar transport particle B binding
Parent terms: is a protein-containing complex binding
